ZNF709 (zinc finger protein 709)
Homo sapiens, ChEA3 tissue library, liver

Content: genes co-expressed with the factor in samples of this tissue

Co-expressed genes (300):
POM121L8P, KRT33B, RP11-409C19.2, IQCJ, NIFKP8, RP11-158C21.2, CNN2P12, MRPL42P2, ZNF92P2, RP11-14N4.1, OR10T1P, SETP16, RP11-60C6.6, OR7G2, RP1-172N19.4, RP11-44N12.4, RP13-75G22.1, DEFB125, OR5AP2, RP11-296C13.1, ICE2P2, BX682235.1, ZNF734P, OR10K1, OR5D13,
CTA-326K9.1, OR4D11, RP4-717M23.2, RP11-10F11.2, IFNA14, RP11-571E6.1, RP1-142F18.2, KB-1562D12.3, NR1H5P, RP11-758I14.2, OR5AR1, RP4-667H12.4, RP11-1K3.1, KRTAP19-7, CRYGC, KRTAP25-1, REG1CP, LARP1BP3, RP11-55C6.1, TSEN2P1, RP5-1158E12.2, ZNF479, CDX4, VN1R6P, SPANXN2,
ARF1P1, GLT6D1, CTB-161J7.2, GNPATP, OR4A2P, AC011999.1, RP11-454P7.1, OR2B4P, RP6-60B16.1, RP11-746P2.6, OR7E37P, THAP12P6, LYPLA1P2, RP11-68D16.2, MTCO1P6, RP11-822E23.3, CTD-2011G17.1, RP11-196G18.1, OR3D1P, NMD3P2, RP11-344G13.2, DEFB136, MRPS18BP2, AC112220.2, RP11-38O14.5,
OR9R1P, OR10AK1P, VN1R8P, ZNF847P, RPL32P14, RRM2P4, RP11-421N10.1, RP11-93L14.1, MRPS33P3, RP11-25C15.1, RP11-29B11.5, CRYGA, RP11-313H3.1, RP11-1003J3.1, RPA2P2, PPP1R10P1, OR8A2P, TRAPPC2P2, RP11-530I17.2, STATH, RP11-307N16.7, RP11-345K9.3, MRPL15P1, RP11-312B18.1, OR4F14P,
RP11-28O3.1, LRRC34P1, HSPD1P15, RP11-420H19.1, RP1-107N3.1, TRBV8-1, RP11-543F8.3, RP11-536P16.4, RP11-216M21.9, RP11-68D16.1, OR5BL1P, ZNF33CP, AC092570.3, DUSP12P1, MTCO2P4, RP11-678G14.6, RP11-37J13.1, OTOP1, RP11-185H22.1, RP11-10A7.1, RP11-511P7.4, CTC-535M15.1, SPINT4, TRAV11, CYCSP5,
OR5D3, CTAGE16P, TAS2R2, RP11-10F11.3, TIMM17BP1, CTD-2336H13.1, RP1-302D9.5, YR211F11.2, IFNA13, AHCYP5, RP11-807E13.2, RP11-1008M1.1, CTD-2200P10.1, OR4D6, FCRL4, EEF1A1P32, RP11-484D4.3, KCTD9P6, MOXD2P, RFPL4AP5, ASNSP6, FAM47DP, RP6-127F18.2, TEX28, PRELID3BP6,
RP11-701B6.1, AC006130.4, RP11-170L9.1, RP11-554D14.5, MTND5P33, AC009313.2, RP11-566K19.9, RP11-680E19.2, OR1N2, SYF2P1, RP11-485O14.1, P2RY10BP, PSMC1P11, RP11-345E19.2, ABC12-47043100G14.2, RP1-298M8.1, RP11-536P16.8, RP11-432M8.3, OR2AQ1P, RTP1, RP11-665C14.1, RP11-344N17.9, OR6P1, OR4D9, AC152010.1,
TRIM43CP, NF1P5, RP11-218D6.3, DDX43P2, TMPRSS11A, RPS6P12, GCNT1P5, LL0XNC01-221F2.2, RP11-7G12.1, RP11-304C12.4, CTC-830E23.1, UBE2D3P3, CTD-2342I9.1, RP3-455H14.1, RP11-91J3.1, TRIM60P13, PCNAP1, RP1-321E8.4, RP3-510O8.3, AC133551.1, BSPH1, CTD-2020P22.1, OR7E15P, RP11-119H12.3, CTD-2160D9.1,
FAM166AP6, ARF4P3, OR13D1, FTH1P6, RP11-65E10.1, MTND4P34, AMMECR1LP1, RP11-763B22.11, SLC9B1P2, OR1A2, RP11-499P1.1, AC005008.3, PDZPH1P, WDR95P, PA2G4P2, TRIM51HP, RPL7AP4, RP5-891H21.1, PDCL2P1, RP11-560B16.5, GEMIN2P2, IFNWP9, RPL6P9, DUSP29, RP11-665E10.5,
RP11-648M2.1, OR1E3, RP11-346C16.6, KATNBL1P4, IFNWP18, RP11-51E20.1, SLC25A31, HDAC1P2, TRIM49B, RP11-23B7.4, OPALIN, CICP26, LINC02914, OR7E115P, HNRNPA1P26, SPATA31D2P, CA10, XTBD1P3, RP11-85D18.1, CTD-2195M18.2, RP11-43A1.1, TACC1P1, RP11-517A5.6, RP11-69M1.1, BNIP3P19,
AC087499.5, SLC35G3, PGBD4P2, PSMC1P4, RPSAP5, RAB28P4, RPL7AP58, AC068831.12, OR2AS1P, DEFB134, OR7E116P, ZSWIM2, AC092646.1, ODF4, KYNUP1, RP11-114G11.3, RP11-572P18.2, CTD-3131K8.1, RP11-278L15.3, RP11-9G10.1, RP11-424E7.6, RP11-395A23.1, OR9K1P, CRIPTOP4, GOLGA8EP,
RP11-681L4.2, RP11-162I7.2, SPAM1, HNRNPA1P30, DDX39AP1, USP29, RP11-713C19.2, TRBV4-2, LYZL4, NPM1P32, MAP3K19, RP11-510I21.1, TP53TG3F, RP11-407N17.2, TRBV25OR9-2, PRSS37, NF1P1, CTAGE14P, BOLA3P4, RPS2P41, CTB-52I2.3, SLC5A4P1, ZNF962P, RBMX2P5, B4GALNT2P1
